GO term: steroid dehydrogenase activity
Species: Gallus gallus
Database: Gene Ontology annotations
Description: Catalysis of an oxidation-reduction (redox) reaction in which one substrate is a sterol derivative.
Identifier: GO:0016229
Parent terms: is a oxidoreductase activity
Child terms with annotated genes: steroid dehydrogenase activity, acting on the CH-OH group of donors, NAD or NADP as acceptor (17); steroid dehydrogenase activity, acting on the CH-CH group of donors (3)
Aspect: molecular function
Evidence codes: IBA biological aspect of ancestor

Genes annotated directly (2):
- HSD17B13 (hydroxysteroid 17-beta dehydrogenase 13): enables, IBA
- HSD17B11 (hydroxysteroid 17-beta dehydrogenase 11): enables, IBA

Further genes annotated to more specific terms (17):
- DHRS11 (dehydrogenase/reductase 11)
- HSD11B1A (hydroxysteroid 11-beta dehydrogenase 1A)
- HSD11B1B (hydroxysteroid 11-beta dehydrogenase 1B)
- HSD11B1L (hydroxysteroid 11-beta dehydrogenase 1 like)
- HSD17B1 (hydroxysteroid 17-beta dehydrogenase 1)
- HSD17B10 (hydroxysteroid (17-beta) dehydrogenase 10)
- HSD17B12 (hydroxysteroid (17-beta) dehydrogenase 12)
- HSD17B2 (hydroxysteroid 17-beta dehydrogenase 2)
- HSD17B3 (hydroxysteroid 17-beta dehydrogenase 3)
- HSD17B7 (hydroxysteroid 17-beta dehydrogenase 7)
- LOC121106449 (dehydrogenase/reductase SDR family member 9-like)
- LOC121106941 (estradiol 17-beta-dehydrogenase 8-like)
- NSDHL (NAD(P) dependent steroid dehydrogenase-like)
- RDH8L2 (retinol dehydrogenase 8 like 2)
- SRD5A1 (steroid-5-alpha-reductase, alpha polypeptide 1 (3-oxo-5 alpha-steroid delta 4-dehydrogenase alpha 1))
- SRD5A2 (steroid 5 alpha-reductase 2)
- SRD5A3 (steroid 5 alpha-reductase 3)
